# PMC7616986-EMS181817-supplement-Supplemenatry_tables.pdf-217-PRDM16_PRDM16

Organism: Homo sapiens
Source: Harmonizome dataset Rummagene Transcription Factor Associations 2026
Set type: transcription factor
Association: gene-transcription factor associations from automated text-mining of biomedical literature
Measurement: association by text-mining

Genes (22):
ACAP3, ALDH1L1, CBARP, CCL4L1, COX17, FAM9C, GARIN1A, GDE1, GPATCH1, KCNJ2, MLXIP, PLAGL2, POU6F2, STX16, TNFRSF10C, TSG101, TTC6, WDFY3, ZNF140, ZNF517, ZNF606, ZNF707

Study: PMC7616986
